Organism: Schizosaccharomyces pombe
Source: PomBase single-locus phenotype annotations

Genes whose perturbation gives this phenotype (1):
- rad51 (RecA family recombinase RAD51): rad51delta (deletion, microscopy) PMID:15226425

Phenotype: increased duration of histone H2A phosphorylation during cellular response to ionizing radiation
A cellular process phenotype observed in the vegetative growth phase of the life cycle in which histone H2A phosphorylation lasts for a longer time than normal during a cellular response to ionizing radiation. All histone H2A phosphorylation may be affected, or phosphorylation of specific sites on histone H2A may persist longer than normal.
Identifier: FYPO:0004891
Synonyms: increased duration of histone H2A phosphorylation during cellular response to ionizing radiation during vegetative growth; prolonged histone H2A phosphorylation during cellular response to ionizing radiation
Parent terms: is a increased duration of protein modification during vegetative growth; is a abnormal histone phosphorylation during vegetative growth
